# Natural killer (NK) cells, Colon

Organism: Homo sapiens
Source: singleCellBase
Tissue: Colon

Markers, PMID 31217164 (10):
CCL5, CTSW, GNLY, GZMA, GZMB, HPOX, IL32, NCAM1, NCAM2, NKG7

Markers, PMID 31484655 (1):
KLRB1

Markers, PMID 31730855 (38):
XCL2, FASLG, CCL3, XCL1, ADGRG3, IFITM3, ITGAX, KLRD1, B3GNT7, GZMK, SLC15A4, SPTSSB, NCAM1, TYROBP, SH2D1B, EOMES, ICAM1, JAG1, CLIC3, PRF1, LDB2, KLRF1, NKG7, GSN, IRF8,
KRT86, FCER1G, PLCG2, IL2RB, BHLHE40, CMC1, IGFBP2, SYK, FGR, KLRC1, NC, GZMB, BCO2

Markers, PMID 31730855 (38):
FCER1G KRT86 GZMB SPTSSB IL2RB ADGRG3 BHLHE40 FGR FASLG LDB2 XCL1 PRF1 BCO2 KLRF1 SYK B3GNT7 JAG1 SLC15A4 NCAM1 KLRD1 ITGAX ICAM1 CLIC3 GZMK CMC1
EOMES NKG7 XCL2 PLCG2 KLRC1 IGFBP2 NC IFITM3 IRF8 GSN CCL3 SH2D1B TYROBP

Markers, PMID 32451460 (4):
FCGR3A KLRD5 KLRF1 XCL1

Subtypes: Activated NK cells
Papers: Intrinsic Resistance to Immune Checkpoint Blockade in a Mismatch Repair-Deficient Colorectal Cancer | Single-Cell Transcriptome Analysis Reveals Gene Signatures Associated with T-cell Persistence Following Adoptive Cell Therapy | Mucosal Profiling of Pediatric-Onset Colitis and IBD Reveals Common Pathogenics and Therapeutic Pathways | Lineage-dependent gene expression programs influence the immune landscape of colorectal cancer
